# amino acid activation for nonribosomal peptide biosynthetic process

Organism: Mus musculus
Source: Gene Ontology annotations
Aspect: biological process
Evidence codes: IBA biological aspect of ancestor; IDA direct assay

Activation of an amino acid for incorporation into a peptide by a nonribosomal process.

Genes annotated directly (1):
- Aasdh (aminoadipate-semialdehyde dehydrogenase): acts upstream of or within, IDA PMID:24467666 | involved in, IBA

Identifier: GO:0043041
Parent terms: is a amino acid activation; part of nonribosomal peptide biosynthetic process
